# crd

Organism: Homo sapiens
Source: Harmonizome dataset GeneRIF Biological Term Annotations
Set type: biological term
Association: gene-biological term associations from literature-supported statements describing functions of genes
Measurement: association by literature curation

Genes (26):
LGALS9, FRZB, TNFRSF12A, CD209, TLR4, MADCAM1, TNFRSF13B, TNFSF13B, TNFSF12, SFTPA1, NDP, REG4, GUCY2D, CD207, ADAM9, TNFRSF1A, TNFSF13, ABCA4, VAV1, LY96, LGALS3, RAB28, SFTPD, FZD8, FUT4,
DMBT1
